Transcription factor: HOXA6 (homeobox A6)
Species: Homo sapiens
Database: ChEA3 tissue library, lymphatic
Content: genes co-expressed with the factor in samples of this tissue

Co-expressed genes (300):
DIRC3, RP11-265D19.6, RNF2, ZNRF2P2, CTTNBP2NL, HOXB7, CCPG1, AC025263.3, RP11-353N4.5, AL365273.1, TAOK1, TRIOBP, GXYLT1P4, AC073464.7, ANKRD20A2P, ZFP92, TCL1B, ACSM4, YTHDF3, BMS1P17, RPS10P14, FAM91A1, UBE2L2, SIGLEC22P, SEPTIN7P9,
ATF7, RFPL1, BP-2171C21.2, ALDH3B1, CR848007.2, RP11-755J8.1, TMEM200C, PRSS51, AC002429.5, CTC-312O10.2, BP-2189O9.2, RP13-210D15.4, H3P4, NPIPA8, ANKRD20A17P, REP15, KIAA0040, RP11-17M15.2, ACKR5, RP1-152L7.5, RP11-250H24.2, AC027682.1, FTCDNL1, CYP4F25P, SLC30A5,
ZBTB45P2, MMP12, BMS1P21, RP4-758J24.4, UBXN8, RTL1, RP3-369A17.2, AC073135.8, CICP6, OOSP1, AC108938.5, FAM74A3, OR2A1, CTD-2285G11.1, HOXA3, RP11-605P22.1, RP11-844P9.2, RP11-69H7.2, RP11-236F9.2, PPP1R2P2, SEPTIN14P19, ZNF883, PRR34, C3orf80, RP11-104G3.2,
XXBAC-BPG181B23.6, TP53TG3D, TSTD3P, RP11-586K12.13, HAPSTR1, RP11-506K19.1, SULT1A4, RP11-403I13.4, RP13-228J13.10, ADAM21, RP11-408E5.4, RP11-307N16.6, OR4N2, LINC03124, RP11-213G2.1, CCDC197, RP11-403I13.9, SNX18P3, EFR3B, MBL1P, RP5-1059H15.1, RP11-266K4.1, OR2C3, MGAT2, RP11-294C11.11,
UHRF2P1, CCDC175, PDE4DIPP4, DEFB109A, AC008694.3, RP11-340E6.1, MGAM2, RP11-166N6.3, SLC9C2, ANKRD20A1, RP11-553K23.2, C5orf67, INSL6, FRG2KP, RP11-474N8.9, RP11-55J15.2, SYNJ2BP-COX16, RP11-244E17.1, RP1-172H20.4, GIMD1, RP11-848G14.2, SEC22B, RP11-211N8.3, MOXD2P, GOLM2,
RP13-210D15.9, RP11-1280N14.3, ADRB3, PGA5, RP11-177B4.1, AC005255.3, DDN, RAB40A, PFN1P6, RP11-1277A3.2, RP11-368M16.7, OR5G4P, RP13-512J5.1, OR6F1, CYP2G1P, EIF2B2, CH17-13I23.3, RP11-131M6.1, SERTM2, SELENON, KCNJ13, RP11-112J1.3, MISFA, LINC00674, RP11-1223D19.1,
RP11-23J9.7, OR2A9P, C3orf86P, BAALC, ERVMER34-1, FAM153CP, CSAG2, ZP3RP, PGA4, RP11-381O7.3, PPP1R2P4, RP11-741G21.1, OR5AK1P, OR2A20P, ST3GAL1P1, SUGT1, KRT18P60, NKX6-2, SCAMP1, AC000095.12, OAZ3, HMGN2P27, LY6G6E, CCDC196, RP11-1036E20.7,
RP5-1173I20.1, FADS2B, HCAR2, GNPNAT1, XXBAC-BPG32J3.20, CCDC150P1, NAA60, PCDHGA1, AGAP12P, RP11-50E11.2, RNASE2, ANKRD20A9P, RPSAP65, TMEM191B, RP11-119J18.1, RP11-458D21.5, CC2D2B, ACVR2A, MTRF1L, SNUPN, RP11-104H15.12, SMIM10L2B, SERTAD4BP, PKD1L3, TAS2R12P,
FAM187B2P, RP11-576N17.3, ADAM20P1, RPL23AP32, VN1R33P, AC144568.4, ZNF415, TULP3P1, RPL23AP34, SENP8, AC007283.4, LAP3, ZNF267, RP11-23J9.6, FBXO24, ATXN3L, OR2A42, LILRA3, PTCHD3P1, SMARCE1P7, RP11-96L14.7, RP11-848P1.9, PDPK2P, RP11-74M13.5, RP11-144A16.3,
PPP1R2P1, OR5BK1P, AC007272.3, FGF7P1, DPY19L4, TPTE2P2, RP11-407P15.1, ST7, DRC11, SLC68A1, AC016582.2, GRIFIN, CSPG4, RP11-215A19.2, ABO, INHCAP, ULK4P2, RBBP4P2, CDC50CP, HEXA, PRM2, WHR1B, C13orf42, RP11-481L19.3, CADM3,
HOXA7, RP13-33H18.1, PDXDC1, PDZK1P1, LRRC7, GCSHP3, RP11-262H14.11, RP11-382B18.5, RP11-1281K21.2, CH17-270A2.2, RP4-809F18.1, PFN1P3, NUP37, AC004381.8, SRGAP2, SMPDL3B, STRIP1, RPL23AP87, KIAA1614, HCAR3, RP11-403P17.5, SULT1A2, CT83, MICE, AP005242.1,
RP3-461F17.3, B3GALT1, LINC00431, XX-FW81066F1.2, AC027612.6, ALX3, LMAN1L, AC244489.1, CALHM6, CSPG4P5, FAM187A, OVCA2, RCN1, DUXAP8, ABHD16A, RP11-113D6.10, GPR79P, LRRC8B, BX004987.1, IGLL3P, CSNK1A1, RPS21P4, C16orf82, H2BP2, RP11-504P24.3
